# Dimerization-anchoring domain of cAMP-dependent protein kinase, regulatory subunit

Organism: Homo sapiens
Source: Harmonizome dataset InterPro Predicted Protein Domain Annotations
Set type: protein domain
Association: protein-protein domain associations by sequence similarity to domain signatures
Measurement: association by computational motif search

Genes (15):
AK5, C8orf34, CABYR, CATIP, PRKAR1A, PRKAR1B, PRKAR2A, PRKAR2B, RIIAD1, ROPN1, ROPN1B, ROPN1L, SPA17, TEX55, TPGS1

Link: https://www.ebi.ac.uk/interpro/entry/IPR003117
